Cell type: Migratory cell, Small intestinal crypt
Species: Mus musculus
Database: CellMarker 2.0
Papers: An unsupervised method for physical cell interaction profiling of complex tissues. Nature methods 2021 (PMID 34253926)
Tissue: Small intestinal crypt
Condition: normal

Marker genes (1):
- Plet1 (placenta expressed transcript 1): experiment (PMID 34253926)
